# phagocytic vesicle

Organism: Canis lupus familiaris
Source: Gene Ontology annotations
Aspect: cellular component
Evidence codes: IBA biological aspect of ancestor; IEA electronic annotation; ISS sequence or structural similarity

A membrane-bounded intracellular vesicle that arises from the ingestion of particulate material by phagocytosis.

Genes annotated directly (9):
- RAB8A (RAB8A, member RAS oncogene family): located in, ISS
- RAB32 (RAB32, member RAS oncogene family): is active in, IBA | located in, IEA
- RAB9A (RAB9A, member RAS oncogene family): is active in, IBA | located in, ISS; IEA
- RAB22A (RAB22A, member RAS oncogene family): located in, ISS; IEA
- RAB11A (RAB11A, member RAS oncogene family): located in, ISS; IEA
- MPO (myeloperoxidase): is active in, IEA
- CTSS (cathepsin S): located in, IEA; ISS
- RAB7A (RAB7A, member RAS oncogene family): is active in, IBA | located in, ISS; IEA
- RAB5A (RAB5A, member RAS oncogene family): located in, ISS; IEA

Genes annotated directly: located in, IEA (45):
ZDHHC5, CDC42EP2, VAMP4, RAB14, RAB39A, RAB20, MTOR, RAB29, STX4, RAB38, TLR7, APPL1, RAB11FIP5, RAB31, A0A8I3PRT5, AMBRA1, TLR9, FMNL1, STXBP4, STXBP3, NOD1, RAB43, LAMP1, STXBP2, SYT11,
TLR8, STX12, SRGAP2, RAB9B, PIK3C3, SLAMF1, ABCA1, TCIRG1, ZYX, CORO1A, RAB7B, VPS26B, ATG14, UVRAG, PLD4, KIF5B, STX8, NOD2, LRRK2, UNC93B1

Further genes annotated to more specific terms (31):
- A0A8I3NRG2
- A0A8I3RZ11
- ANXA3 (annexin A3)
- APPL2 (adaptor protein, phosphotyrosine interacting with PH domain and leucine zipper 2)
- DLA-12 (MHC class I DLA-12)
- DLA-79 (MHC class Ib)
- DLA88 (MHC class I DLA-88)
- HVCN1 (hydrogen voltage gated channel 1)
- INPP5B (inositol polyphosphate-5-phosphatase B)
- LOC119876868 (DLA class I histocompatibility antigen, A9/A9 alpha chain-like)
- OCRL (OCRL inositol polyphosphate-5-phosphatase)
- P18466
- PIKFYVE (phosphoinositide kinase, FYVE-type zinc finger containing)
- PIP4P1 (phosphatidylinositol-4,5-bisphosphate 4-phosphatase 1)
- PIP4P2 (phosphatidylinositol-4,5-bisphosphate 4-phosphatase 2)
- QTRT1 (queuine tRNA-ribosyltransferase catalytic subunit 1)
- RAB10 (RAB10, member RAS oncogene family)
- RAB11B (RAB11B, member RAS oncogene family)
- RAB23 (RAB23, member RAS oncogene family)
- RAB34 (RAB34, member RAS oncogene family)
- RAB8B (RAB8B, member RAS oncogene family)
- RILP (Rab interacting lysosomal protein)
- SLC11A1 (solute carrier family 11 member 1)
- SLC15A2 (solute carrier family 15 member 2)
- SLC48A1 (solute carrier family 48 member 1)
- SLC9A9 (solute carrier family 9 member A9)
- SYK (spleen associated tyrosine kinase)
- SYT7 (synaptotagmin 7)
- TAPBP (TAP binding protein)
- TLR2 (toll like receptor 2)
- VAMP7 (vesicle associated membrane protein 7)

Identifier: GO:0045335
Synonyms: phagosome
Parent terms: is a endocytic vesicle
Child terms with annotated genes: phagocytic vesicle membrane (48); early phagosome (9); phagolysosome (1)
